Organism: Homo sapiens
Source: Harmonizome dataset DisGeNET Gene-Disease Associations
Set type: disease
Association: gene-disease associations curated from genetic association studies
Measurement: genetic association by data aggregation from genome-wide association and other genetic association studies

Genes (9):
- AR (androgen receptor)
- DCTN1 (dynactin subunit 1)
- KLC1 (kinesin light chain 1)
- PNPLA6 (patatin like domain 6, lysophospholipase)
- PRDX3 (peroxiredoxin 3)
- SMN1 (survival of motor neuron 1, telomeric)
- SOD1 (superoxide dismutase 1)
- TARDBP (TAR DNA binding protein)
- VIM (vimentin)

Gene list: Familial Motor Neuron Disease
Link: https://www.disgenet.org/browser/0/1/0/C0270763
